# histone H3T3 kinase activity

Organism: Caenorhabditis elegans
Source: Gene Ontology annotations
Aspect: molecular function
Evidence codes: IBA biological aspect of ancestor; IMP mutant phenotype

Catalysis of the reaction: histone H3-threonine (position 3) + ATP = histone H3-phosphothreonine (position 3) + ADP. This reaction is the addition of a phosphate group to the threonine residue at position 3 of histone H3.

Genes annotated directly (1):
- hasp-1 (non-specific serine/threonine protein kinase): enables, IMP PMID:35678140; IBA

Genes annotated directly: enables, IBA (10):
C04G2.10 C06E4.5 C26E6.1 C55C3.8 F59E12.15 hasp-2 VY10G11R.1 Y48B6A.10 Y73B6A.1 ZK177.2

Identifier: GO:0072354
Synonyms: histone H3-T3 kinase activity; histone kinase activity (H3-T3 specific); histone threonine kinase activity (H3-T3 specific); histone-threonine kinase activity (H3-T3 specific)
Parent terms: is a protein serine/threonine kinase activity; is a histone H3 kinase activity
